# BVES

Organism: Homo sapiens
Source: miEAA, NPInter mature

microRNAs (6):
hsa-miR-2054, hsa-miR-297, hsa-miR-373-3p, hsa-miR-380-3p, hsa-miR-616-3p, hsa-miR-944
